Organism: Macaca mulatta
Source: Gene Ontology annotations
Aspect: biological process
Evidence codes: IBA biological aspect of ancestor; IEA electronic annotation

Genes annotated directly (4):
- INSL5 (insulin like 5): involved in, IBA
- AGRP (agouti related neuropeptide): involved in, IBA
- CFAP20 (cilia and flagella associated protein 20): involved in, IEA
- NR4A3 (nuclear receptor subfamily 4 group A member 3): involved in, IEA

Further genes annotated to more specific terms (1):
- OPN3 (opsin 3)

GO term: positive regulation of feeding behavior
Any process that activates or increases the frequency, rate or extent of feeding behavior.
Identifier: GO:2000253
Synonyms: positive regulation of behavioral response to food; positive regulation of behavioural response to food; positive regulation of feeding behaviour
Parent terms: is a positive regulation of behavior; is a regulation of feeding behavior
Regulates: positively regulates feeding behavior
Child terms with annotated genes: positive regulation of eating behavior (1)
